Organism: Homo sapiens
Source: Harmonizome dataset GeneRIF Biological Term Annotations
Set type: biological term
Association: gene-biological term associations from literature-supported statements describing functions of genes
Measurement: association by literature curation

Genes (623):
ABTB1, AURKB, MYCN, TRIM28, MSX1, POU5F1, FOXP3, IL17A, DNAJB12, SREBF2, BTRC, MAVS, USP18, RPS6KB1, CD83, DBNDD1, TRIM63, RNF123, CDKN2A, DYRK2, GHR, CUL1, CBX4, STUB1, BRAP,
ASB11, CBX5, NEDD4, RNF2, RNF126, PRKDC, RNF103, HMGCR, CUL4B, CDT1, USP16, PTPN11, SUMO2, IRF2, CBX1, AR, BORA, TRAF6, GCLC, DDB1, FASN, HES5, PRAME, SLX4, SMURF2,
ITGA3, XRCC6, SMC6, HSP90B1, BECN1, SALL2, HIPK2, PRMT3, ACSL4, EGR2, ERBB2, NCOR2, YY1, ZWINT, RELA, COPS5, SPOP, ARRB2, IRF1, HSF2, PEX7, GTF2IRD1, SNCA, TRAF7, RBX1,
FEZ1, SYVN1, SEL1L, CTBP2, CSNK2A1, XRCC1, KBTBD13, SIAH2, DLG1, DDX1, FBXW8, TERT, CD82, RASSF1, AMFR, SRC, SUCLA2, H3C14, PFKFB3, SLC27A5, SLC38A3, UBC, RNF152, PLK1, UBR1,
RNF168, TET2, TLR3, MCL1, HUS1, HMOX1, TRIM9, NPRL2, KLHL20, CXCR4, GGA3, MARCHF2, RANGAP1, IFNA1, FANCD2, LITAF, HSP90AA1, RPS6KB2, MEX3C, VCP, KDR, PSMD4, MAP4K1, MAPKAPK2, CUL7,
UBR5, AIRE, ECPAS, IGF1R, MAD2L1, TRIM62, PCGF2, TAF1, CBX2, H2BC21, FEN1, CBFB, UBE2V2, SUMO3, UBE2N, PRKN, USP7, KAT5, BLM, ZNF350, MDC1, CDK1, TAL1, NFKBIA, RNF135,
SMAD4, VHL, PTPRJ, FOXM1, KMT5A, SNCAIP, FBXO3, ERCC8, PFN1, TGFB1, FBXO25, LIG4, DEPTOR, FGD1, CBLC, ASB2, CENPH, RNF11, SMAD7, GAD2, PTK2, PINK1, UBE4A, NBN, EPHX1,
MKRN1, MUL1, RABGEF1, XBP1, MAGEA6, DDB2, EGFR, SH3KBP1, WNK4, AXIN1, TNFAIP3, STAP2, SCRIB, TNKS, FZR1, PAF1, RHOBTB2, CENPA, KDM5B, IL1R1, NSMCE2, SMC5, XRCC5, TRAF1, IL1B,
DET1, SOCS6, KMT2B, FBXW7, MYLIP, RBCK1, AXIN2, RNF8, MET, KAT2A, CUL4A, IRF3, NFKB1, ARHGEF7, ARIH2, MOB1A, LMNA, NCOA3, FCER1G, MARCHF5, CHFR, RAD18, RAD9A, FBXO31, SIAH1,
MFN1, RPL6, DLG3, SUMO1, AURKA, SLC26A4, HINT1, BPY2B, RAG1, APOBEC3C, INSIG1, BPY2, CCND1, NHLRC1, HSPA8, CDC14B, TOP2A, MAPK7, PPP1R12A, PDPK1, CSNK1A1, SQLE, ZC3HC1, RCAN1, SKP2,
SPART, CUL9, LATS1, CD99, TRIM50, FBXO4, WRN, CCNE1, SAT2, NOTCH1, USP37, IFNAR1, UBR7, ADM, PIAS4, RB1, EDN1, GAN, IST1, NEWENTRY, FANCI, RNF114, ZEB2, PAK1, RAP1B,
HLCS, CUL5, DLC1, MAP4K4, PJA1, MGRN1, TRIM5, BRCA1, H2AC20, MUTYH, SNAI1, RNF216, STAT3, CUL3, APOB, TOB1, PRKAA1, SOCS3, ESR1, BFAR, GATA2, AKT1, PTTG1, PPP2CA, CCNB1IP1,
FBXO22, VPS18, JUN, SIVA1, NDFIP2, IL2, MYC, PELI3, UBR2, MAPK8, TRIM69, MIB1, BMI1, HTRA2, BARD1, TOPBP1, USP25, EGLN3, TSLIG1, CASP2, BST2, RASSF5, FBXL3, PIAS3, TP63,
UFM1, KMT2D, UBE4B, NDFIP1, UFD1, TRAIP, ERBB3, EPM2A, AHR, BTG2, ELOB, FBXW5, PTK6, HUWE1, IFIT3, H2AX, UBE3A, TRIM23, TRAF3, TRIM21, DIABLO, BIRC7, ARRB1, RNF130, TRIM56,
RNF38, FOXO3, CBLB, STAT1, POLB, RNF144B, APOBEC3G, SGK1, EP300, HIF1A, ITCH, MID2, PCNA, IKBKG, E2F1, SUGT1, ZBTB35, RANBP2, USP15, XPA, MTTP, RNF213, AKAP8L, PLK2, MAGEA3,
SPRY2, MID1, TMBIM6, DAXX, BPY2C, CD28, POLL, KIR2DL4, RNF139, DLX5, IREB2, MRE11, BIRC2, IGF1, BAG5, NFE2, PPARG, TRAF2, TGFB1I1, SMARCC1, ATM, RNF115, HERC2, ERCC1, MCRS1,
EIF4E, KMT2A, OS9, NR3C1, DERL1, ERLEC1, CFTR, RTCB, KHDRBS1, NOS1, RAD1, FOXO1, NEDD4L, ELOC, NEDD8, CUL2, SEPTIN4, MACROH2A1, MIR200C, TYK2, RNF5, UBE2E1, GSK3B, PKD1, ATR,
RNF4, DCBLD2, TRIB2, ING4, FBXL4, CBLL2, RUNX1, ANAPC2, XIAP, PARP1, GADD45A, RNF20, IRF7, TOPORS, USP30, ZNRF1, STING1, DICER1, IGF2R, TRIM22, PDCD4, GCLM, WWP1, TANK, XPC,
HACE1, LTBR, MARCHF6, APEX1, IFI16, MDM2, RNF146, TRIM32, POLH, PTEN, TRIM16, TRPV4, CASP7, COPS8, PELI2, CAND1, NFE2L2, DRD4, RFPL4A, WSB1, CKS1B, PRNP, TMEM129, CDK9, CBL,
STX6, ANAPC11, PTCH1, KLF2, ARIH1, GOPC, PA2G4, JAK1, SART1, RNF31, DDIT4, OGDH, DCLRE1C, TNKS2, MDM4, TINF2, EZR, CYP2E1, BHMT, CDKN1A, DNM1L, BRMS1, ARID1A, CDC34, KLHL12,
TRIM36, CLSPN, CASP3, SMAD2, UHRF2, PDE4D, BMP2, LRSAM1, RCHY1, SKI, PJA2, TNFRSF1A, NUMB, MIB2, MAPK14, TSC2, CAV3, SMO, NQO1, LRRK2, DTX3L, SCAP, LIG1, TRIM25, ERRFI1,
KLHL2, CDH1, HDAC4, COMMD1, PLP2, ZFP91, FOS, CRYAB, CDC14A, CDKN1B, EPHB1, NOD1, RNF13, NPLOC4, IL10RA, MAP3K14, EPAS1, TEAD1, KMT2C, DCAF1, KLHL3, UBE2I, CLN6, RNF185, KCNH2,
TRIM41, TIAM1, IRF8, SMURF1, GMCL2, SKP1, WWP2, MED8, LIG3, MAP3K7, KIT, SMAD3, POLM, STAT2, MAGED1, UBE3B, RHEB, XRCC4, UBXN7, AP1G2, UBR3, RAD50, FBXW10, KDM4A, PIAS2,
PCNP, MAP3K2, ARID3A, PIAS1, PRDX3, LRR1, RNF43, NEDD9, PARK7, UCHL1, TRAF3IP2, KPNA1, COP1, TRIM7, SP100, NHEJ1, CHEK1, TRIM37, MTOR, PSMC3, AP1G1, RNF7, PHOX2B, TRIM11, RNF181,
TP53, RTN4, NUAK1, ISG15, ZNRF2, MXD4, SMN1, HIF3A, PPARA, KEAP1, SAMHD1, RACK1, SCN5A, BRCA2, DTL, TRIM17, KLF5, RIGI, HERC5, LCK, APLF, TRIP12, RNF40

Set: ligase
